Gene list: Cellular Response to Peptide Hormone Stimulus (GO:0071375)
Species: Homo sapiens
Database: Enrichr library GO Biological Process 2026
Set type: genes annotated to a Gene Ontology biological process
Resource: http://www.geneontology.org/

Genes (104):
RELA, PPARG, PRKCD, GPLD1, GOT1, INHBB, EPRS1, IRS1, INSIG1, SLC2A4, GCK, CAV1, GSK3A, TRIB3, MAPKAP1, CEACAM1, PRKAR1A, PKM, SCNN1G, HDAC5, INSR, RAB8A, PIK3R1, MGARP, TBC1D4,
PARP1, PRKDC, ADCY1, ADCY9, NFKB1, TSHR, RAB13, TRARG1, LPIN3, ADCY4, CYP11B1, LPIN1, PCSK9, RHOQ, GPER1, MYO5A, ADCY6, RAB10, PCK1, CRHBP, ADCY2, INSIG2, SRC, ADIPOQ, AKT2,
FOXO1, CPEB1, ADCY5, SELENOS, AKT1, XBP1, ZFP36L1, INPP5K, PRKCZ, ENPP1, PRKAR2B, SLC39A14, PRKCI, CPEB2, SLC25A33, NR4A1, SCNN1A, PRKAR1B, GCGR, SCNN1D, KAT2B, HDAC9, PIK3CA, DENND4C, PRKAR2A,
PDPK1, IRS2, CRHR1, CYP11B2, SLC30A10, CYP11A1, MTOR, ADCY7, SORBS1, RAB31, CAPN10, USF1, PLA2G1B, RPS6KB1, ADCY3, NR4A2, OTOP1, PCK2, SYAP1, LPIN2, ADCY8, SCNN1B, LHCGR, BGLAP, NR4A3,
GNAS, VAMP2, PIK3R2, PKLR
